GO term: ubiquitin-like protein ligase binding
Species: Aspergillus nidulans FGSC A4
Database: Gene Ontology annotations
Description: Binding to a ubiquitin-like protein ligase, such as ubiquitin-ligase.
Identifier: GO:0044389
Synonyms: E3 protein ligase binding; small conjugating protein ligase binding
Parent terms: is a enzyme binding
Child terms with annotated genes: ubiquitin protein ligase binding (17)
Aspect: molecular function
Evidence codes: IBA biological aspect of ancestor

Genes annotated directly (1):
- sumO (SUMO family protein SMT3): enables, IBA

Further genes annotated to more specific terms (17):
ANIA_01741 ANIA_08222 ANIA_00056 ANIA_06988 ANIA_03302 ANIA_01089 creD ANIA_01700 palF rpt1 culA ANIA_09105 ANIA_10008 rpt4 apyA ANIA_05453 ANIA_03939
